microRNA set: embryonic foregut morphogenesis (GO:0048617)
Species: Rattus norvegicus
Database: miEAA, GO Annotations indirect mature

microRNAs (2):
rno-miR-1-3p rno-miR-200a-3p
